# CACNG1 IDG ionchannel ARCHS4 coexpression

Organism: Homo sapiens
Source: Enrichr library ARCHS4 IDG Coexp
Set type: genes whose expression correlates most with the named gene across public RNA-seq samples
Resource: http://amp.pharm.mssm.edu/archs4

Genes (299):
ABLIM2 ABRA AC007325.4 AC013461.1 ACHE ACO2 ACTA1 ACTN2 ACTN3 ADPRHL1 ADSS1 AGL AK1 ALPK3 AMPD1 ANK1 ANKRD2 ANKRD23 APOBEC2 ART3 ASB10 ASB11 ASB12 ASB14 ASB15
ASB16 ASB2 ASB5 ATP1B4 ATP2A1 ATP2A2 BIN1 BTBD1 C10orf71 CA3 CACNA1S CACNB1 CACNG6 CALML6 CAND2 CAP2 CAPN3 CASQ1 CASQ2 CASTOR2 CAV3 CFL2 CH17-472G23.4 CHRNA10 CHRNG
CIMIP2B CKM CKMT2 CLCN1 CLIC5 CMYA5 COQ10A COQ8A CORO6 COX6A2 COX7A1 CPT1B CRAT CSRP3 CYB5R1 DCAF6 DDIT4L DEPTOR DES DHRS7C DMPK DNASE1L1 DUSP13B DUSP26 DUSP29
DVL1 DYRK1B EEF1A2 ENO3 ESRRA FABP3 FBP2 FBXO32 FBXO40 FEM1A FHL1 FHL3 FHOD1 FITM1 FLNC FNDC5 FSD2 FXYD1 FYCO1 GAMT GMPR GOT1 GOT2 GPD1L GYS1
HHATL HJV HOXC10 HRC HSPB2 HSPB2-C11orf52 HSPB3 HSPB6 HSPB7 HSPB8 IDI2 IL17D IP6K3 JPH1 JPH2 KBTBD12 KBTBD13 KCNA7 KCNJ11 KCNJ12 KCNS3 KIF1C KLHL30 KLHL31 KLHL34
KLHL38 KLHL40 KLHL41 LBX1 LDB3 LDHD LMCD1 LMOD2 LRRC14B LRRC2 LRRC20 LRRC30 LRRC38 LRRC39 MACROD1 MAMSTR MAPK12 MB MFN2 MLIP MSS51 MUSTN1 MYADML2 MYBPC1 MYBPC2
MYF6 MYH1 MYH2 MYH7 MYL1 MYL11 MYL2 MYL3 MYLK2 MYO18A MYO18B MYOD1 MYOM1 MYOM2 MYOM3 MYOT MYOZ1 MYOZ2 MYOZ3 MYPN NEB NEURL1 NEXN NFE2L1 NIPSNAP2
NMRK2 NNT NOS1 NRAP NT5C1A OBSCN OGDH OPTN P2RX6 PACSIN3 PADI2 PDE4DIP PDK2 PDLIM3 PEBP4 PERM1 PFKFB1 PFKM PGAM2 PGM1 PGPEP1L PHKA1 PHKG1 PHYH PKIA
PLCD4 PLN PLPP7 POPDC3 PPDPFL PPM1J PPP1R1A PPP1R27 PPP1R3A PPP1R3C PPP2R3B PRKAA2 PRKACA PRKAG3 PRKCQ PROB1 PTP4A3 PYGM RAD23A RAPSN RASA4B RBM24 RHOBTB1 RNF123 RORC
RP11-451G4.2 RP11-64B16.2 RP11-766F14.2 RPL3L RPL7P3 RRAD RTN2 RYR1 S100A1 SCN1B SCN4A SEMA6C SGCA SGCD SGCG SH3BGR SHISA4 SIX1 SLC25A12 SLC25A4 SLN SMCO1 SMPX SMTNL1 SMTNL2
SMYD1 SNTA1 SPEG SPTB SRL SRPK3 STAC3 STBD1 STYXL2 SVIL SYNM SYNPO SYNPO2 SYNPO2L SYPL2 TACC2 TBX15 TCAP TCEA3 TMEM233 TMEM38A TMEM52 TMOD4 TNNC1 TNNC2
TNNI1 TNNI2 TNNT1 TNNT3 TPM2 TRDN TRIM54 TRIM63 TRIM7 TRIP10 TTN TUBA8 TXLNB UCP3 UNC45B USP13 VGLL2 WI2-1896O14.1 XIRP1 XIRP2 YBX3 YIPF7 ZBTB47 ZNF106
